# miR-411-3p

Organism: Homo sapiens
Source: TargetScan Human 7.2
Method: predicted from conserved seed matches in 3' UTRs; 8mer sites are usually the strongest, then 7mer-m8 and 7mer-A1

Predicted targets whose best site is 7mer-a1 (93):
- ACP1 (acid phosphatase 1)
- ADAMTS5 (ADAM metallopeptidase with thrombospondin type 1 motif 5)
- AHSA2P (activator of HSP90 ATPase homolog 2, pseudogene)
- AIDA (axin interactor, dorsalization associated)
- ANKHD1 (ankyrin repeat and KH domain containing 1)
- ANKRD17 (ankyrin repeat domain 17)
- AP4E1 (adaptor related protein complex 4 subunit epsilon 1)
- APP (amyloid beta precursor protein)
- ARMC8 (armadillo repeat containing 8)
- ASXL2 (ASXL transcriptional regulator 2)
- ATRN (attractin)
- AZIN1 (antizyme inhibitor 1)
- BAZ2B (bromodomain adjacent to zinc finger domain 2B)
- CAMK4 (calcium/calmodulin dependent protein kinase IV)
- CAPN7 (calpain 7)
- CAPS (calcyphosine)
- CBX5 (chromobox 5)
- CCNT2 (cyclin T2)
- CDC42EP3 (CDC42 effector protein 3)
- CHD7 (chromodomain helicase DNA binding protein 7)
- CNTN4 (contactin 4)
- CYRIA (CYFIP related Rac1 interactor A)
- DOCK11 (dedicator of cytokinesis 11)
- DUSP8 (dual specificity phosphatase 8)
- ESRP2 (epithelial splicing regulatory protein 2)
- FAM167A (family with sequence similarity 167 member A)
- FKBP5 (FKBP prolyl isomerase 5)
- FMC1-LUC7L2 (FMC1-LUC7L2 readthrough)
- GABPA (GA binding protein transcription factor subunit alpha)
- GNA13 (G protein subunit alpha 13)
- GPR173 (G protein-coupled receptor 173)
- HCN1 (hyperpolarization activated cyclic nucleotide gated potassium channel 1)
- HDAC5 (histone deacetylase 5)
- HEATR5A (HEAT repeat containing 5A)
- HECA (HECA ribonucleoprotein granule regulator)
- HIC2 (HIC ZBTB transcriptional repressor 2)
- INSYN2B (inhibitory synaptic factor family member 2B)
- JPH4 (junctophilin 4)
- KCNB1 (potassium voltage-gated channel subfamily B member 1)
- KCNJ6 (potassium inwardly rectifying channel subfamily J member 6)
- KCNK10 (potassium two pore domain channel subfamily K member 10)
- KCNN3 (potassium calcium-activated channel subfamily N member 3)
- LMLN (leishmanolysin like peptidase)
- LUC7L2 (LUC7 like 2, pre-mRNA splicing factor)
- MAP3K21 (mitogen-activated protein kinase kinase kinase 21)
- MAPRE2 (microtubule associated protein RP/EB family member 2)
- MLLT3 (MLLT3 super elongation complex subunit)
- MPRIP (myosin phosphatase Rho interacting protein)
- MSANTD4 (Myb/SANT DNA binding domain containing 4 with coiled-coils)
- MTDH (metadherin)
- MTTP (microsomal triglyceride transfer protein)
- NME3 (NME/NM23 nucleoside diphosphate kinase 3)
- NRDE2 (NRDE-2, necessary for RNA interference, domain containing)
- NRF1 (nuclear respiratory factor 1)
- NRXN3 (neurexin 3)
- NUDCD2 (NudC domain containing 2)
- PAPPA (pappalysin 1)
- PAWR (pro-apoptotic WT1 regulator)
- PDK3 (pyruvate dehydrogenase kinase 3)
- PYGO1 (pygopus family PHD finger 1)
- RAB21 (RAB21, member RAS oncogene family)
- RC3H1 (ring finger and CCCH-type domains 1)
- RERG (RAS like estrogen regulated growth inhibitor)
- RPE (ribulose-5-phosphate-3-epimerase)
- SAMD8 (sterile alpha motif domain containing 8)
- SDK2 (sidekick cell adhesion molecule 2)
- SEC23IP (SEC23 interacting protein)
- SH2B3 (SH2B adaptor protein 3)
- SLC2A13 (solute carrier family 2 member 13)
- SNAP25 (synaptosome associated protein 25)
- SNIP1 (Smad nuclear interacting protein 1)
- SOX12 (SRY-box transcription factor 12)
- SRCIN1 (SRC kinase signaling inhibitor 1)
- TAFA1 (TAFA chemokine like family member 1)
- TFAP2B (transcription factor AP-2 beta)
- THAP1 (THAP domain containing 1)
- THBS2 (thrombospondin 2)
- THRB (thyroid hormone receptor beta)
- THSD4 (thrombospondin type 1 domain containing 4)
- TLL2 (tolloid like 2)
- TMEM170B (transmembrane protein 170B)
- TMEM252 (transmembrane protein 252)
- TPD52 (tumor protein D52)
- UGDH (UDP-glucose 6-dehydrogenase)
- UQCC1 (ubiquinol-cytochrome c reductase complex assembly factor 1)
- UST (uronyl 2-sulfotransferase)
- VAT1L (vesicle amine transport 1 like)
- WDR41 (WD repeat domain 41)
- WDR82 (WD repeat domain 82)
- ZDHHC20 (zDHHC palmitoyltransferase 20)
- ZFX (zinc finger protein X-linked)
- ZNF292 (zinc finger protein 292)
- ZNRF3 (zinc and ring finger 3)

Predicted targets whose best site is 7mer-m8 (130):
- ADAT2 (adenosine deaminase tRNA specific 2)
- AFF3 (ALF transcription elongation factor 3)
- ALCAM (activated leukocyte cell adhesion molecule)
- AP000889.3
- AP1G1 (adaptor related protein complex 1 subunit gamma 1)
- APBB2 (amyloid beta precursor protein binding family B member 2)
- ATP6V1G1 (ATPase H+ transporting V1 subunit G1)
- B3GALT1 (beta-1,3-galactosyltransferase 1)
- BACH2 (BACH transcriptional regulator 2)
- BCLAF1 (BCL2 associated transcription factor 1)
- BTAF1 (B-TFIID TATA-box binding protein associated factor 1)
- C15orf61 (chromosome 15 open reading frame 61)
- CACNA1E (calcium voltage-gated channel subunit alpha1 E)
- CADM1 (cell adhesion molecule 1)
- CAMK1D (calcium/calmodulin dependent protein kinase ID)
- CAND1 (cullin associated and neddylation dissociated 1)
- CCDC85C (coiled-coil domain containing 85C)
- CCN2 (cellular communication network factor 2)
- CDH2 (cadherin 2)
- CDKL2 (cyclin dependent kinase like 2)
- CEP15 (centrosomal protein 15)
- CFAP97D1 (CFAP97 domain containing 1)
- CLASP1 (cytoplasmic linker associated protein 1)
- CTBP2 (C-terminal binding protein 2)
- DCUN1D5 (defective in cullin neddylation 1 domain containing 5)
- DGKH (diacylglycerol kinase eta)
- DYNLT5 (dynein light chain Tctex-type family member 5)
- ERBB4 (erb-b2 receptor tyrosine kinase 4)
- FAM117B (family with sequence similarity 117 member B)
- FAM133A (family with sequence similarity 133 member A)
- FGF10 (fibroblast growth factor 10)
- FNBP1L (formin binding protein 1 like)
- FOXF1 (forkhead box F1)
- FRMD5 (FERM domain containing 5)
- FXR1 (FMR1 autosomal homolog 1)
- FYTTD1 (forty-two-three domain containing 1)
- GDF6 (growth differentiation factor 6)
- GNG2 (G protein subunit gamma 2)
- HIF1A (hypoxia inducible factor 1 subunit alpha)
- ING5 (inhibitor of growth family member 5)
- ISL2 (ISL LIM homeobox 2)
- ITGB6 (integrin subunit beta 6)
- KCMF1 (potassium channel modulatory factor 1)
- KCNJ13 (potassium inwardly rectifying channel subfamily J member 13)
- KDM2B (lysine demethylase 2B)
- KDM7A (lysine demethylase 7A)
- KIAA0087 (KIAA0087 lncRNA)
- KIRREL1 (kirre like nephrin family adhesion molecule 1)
- LENG9 (leukocyte receptor cluster member 9)
- LRRC58 (leucine rich repeat containing 58)
- MEF2D (myocyte enhancer factor 2D)
- MEIS1 (Meis homeobox 1)
- MGAT4A (alpha-1,3-mannosyl-glycoprotein 4-beta-N-acetylglucosaminyltransferase A)
- MRE11 (MRE11 double strand break repair nuclease)
- NAA50 (N-alpha-acetyltransferase 50, NatE catalytic subunit)
- NDUFB9 (NADH:ubiquinone oxidoreductase subunit B9)
- NETO1 (neuropilin and tolloid like 1)
- NFAT5 (nuclear factor of activated T cells 5)
- NIPSNAP3B (nipsnap homolog 3B)
- NRIP1 (nuclear receptor interacting protein 1)
- NWD2 (NACHT and WD repeat domain containing 2)
- OPCML (opioid binding protein/cell adhesion molecule like)
- ORC4 (origin recognition complex subunit 4)
- PAK2 (p21 (RAC1) activated kinase 2)
- PDGFA (platelet derived growth factor subunit A)
- PFN2 (profilin 2)
- PHF21A (PHD finger protein 21A)
- PHIP (PHIP subunit of CUL4-Ring ligase complex)
- PHLDA1 (pleckstrin homology like domain family A member 1)
- PHYHIPL (phytanoyl-CoA 2-hydroxylase interacting protein like)
- PLPPR5 (phospholipid phosphatase related 5)
- PPP1CB (protein phosphatase 1 catalytic subunit beta)
- PPP2R2C (protein phosphatase 2 regulatory subunit Bgamma)
- PRICKLE2 (prickle planar cell polarity protein 2)
- PRKAR1A (protein kinase cAMP-dependent type I regulatory subunit alpha)
- PRR7 (proline rich 7, synaptic)
- PSIP1 (PC4 and SRSF1 interacting protein 1)
- PSME3 (proteasome activator subunit 3)
- PTPRD (protein tyrosine phosphatase receptor type D)
- QTMAN (queuosine-tRNA mannosyltransferase)
- RAPGEF1 (Rap guanine nucleotide exchange factor 1)
- RASAL2 (RAS protein activator like 2)
- RNF11 (ring finger protein 11)
- RNF150 (ring finger protein 150)
- RYBP (RING1 and YY1 binding protein)
- RYK (receptor like tyrosine kinase)
- SALL1 (spalt like transcription factor 1)
- SAMD4A (sterile alpha motif domain containing 4A)
- SATB1 (SATB homeobox 1)
- SEC24B (SEC24 homolog B, COPII component)
- SEPHS1 (selenophosphate synthetase 1)
- SHC3 (SHC adaptor protein 3)
- SLC12A6 (solute carrier family 12 member 6)
- SLC30A1 (solute carrier family 30 member 1)
- SLF1 (SMC5/6 complex localization factor 1)
- SLTM (SAFB like transcription modulator)
- SMURF2 (SMAD specific E3 ubiquitin protein ligase 2)
- SND1 (staphylococcal nuclease and tudor domain containing 1)
- SPATA13 (spermatogenesis associated 13)
- SPCS2 (signal peptidase complex subunit 2)
- SPTY2D1 (SPT2 chromatin protein domain containing 1)
- STX18 (syntaxin 18)
- SUMO2 (small ubiquitin like modifier 2)
- TADA2B (transcriptional adaptor 2B)
- TENM4 (teneurin transmembrane protein 4)
- TENT4B (terminal nucleotidyltransferase 4B)
- THBS1 (thrombospondin 1)
- TJP1 (tight junction protein 1)
- TMED9 (transmembrane p24 trafficking protein 9)
- TMEM200C (transmembrane protein 200C)
- TMOD3 (tropomodulin 3)
- TMX1 (thioredoxin related transmembrane protein 1)
- TNPO1 (transportin 1)
- TOMM70 (translocase of outer mitochondrial membrane 70)
- TRABD2B (TraB domain containing 2B)
- TRPS1 (transcriptional repressor GATA binding 1)
- TSC22D2 (TSC22 domain family member 2)
- TUT4 (terminal uridylyl transferase 4)
- UBE2V2 (ubiquitin conjugating enzyme E2 V2)
- UBR5 (ubiquitin protein ligase E3 component n-recognin 5)
- UBXN2B (UBX domain protein 2B)
- USP47 (ubiquitin specific peptidase 47)
- XKR4 (XK related 4)
- YY1 (YY1 transcription factor)
- ZBTB10 (zinc finger and BTB domain containing 10)
- ZBTB11 (zinc finger and BTB domain containing 11)
- ZC3H6 (zinc finger CCCH-type containing 6)
- ZNF280C (zinc finger protein 280C)
- ZNF532 (zinc finger protein 532)
- ZNF831 (zinc finger protein 831)

Predicted targets whose best site is 8mer (87):
- PAPOLG (poly(A) polymerase gamma)
- FZD3 (frizzled class receptor 3)
- AKAP5 (A-kinase anchoring protein 5)
- NR4A3 (nuclear receptor subfamily 4 group A member 3)
- OTP (orthopedia homeobox)
- ACVR2B (activin A receptor type 2B)
- NLGN1 (neuroligin 1)
- LHX9 (LIM homeobox 9)
- P2RY1 (purinergic receptor P2Y1)
- ENPP6 (ectonucleotide pyrophosphatase/phosphodiesterase 6)
- COG5 (component of oligomeric golgi complex 5)
- SMAD4 (SMAD family member 4)
- USP53 (ubiquitin specific peptidase 53)
- PTRH2 (peptidyl-tRNA hydrolase 2)
- JMJD1C (jumonji domain containing 1C)
- ZFHX4 (zinc finger homeobox 4)
- ID4 (inhibitor of DNA binding 4)
- FBXO33 (F-box protein 33)
- BNC2 (basonuclin zinc finger protein 2)
- AGO4 (argonaute RISC component 4)
- ITGBL1 (integrin subunit beta like 1)
- SETD6 (SET domain containing 6, protein lysine methyltransferase)
- LRRC2 (leucine rich repeat containing 2)
- DUSP1 (dual specificity phosphatase 1)
- IRF2BP2 (interferon regulatory factor 2 binding protein 2)
- STAU2 (staufen double-stranded RNA binding protein 2)
- TCAIM (T cell activation inhibitor, mitochondrial)
- PHKB (phosphorylase kinase regulatory subunit beta)
- CA5B (carbonic anhydrase 5B)
- NOL4 (nucleolar protein 4)
- ABHD10 (abhydrolase domain containing 10, depalmitoylase)
- FOXP2 (forkhead box P2)
- AAK1 (AP2 associated kinase 1)
- RPS6KA6 (ribosomal protein S6 kinase A6)
- FAM174A (family with sequence similarity 174 member A)
- HELZ (helicase with zinc finger)
- NSUN3 (NOP2/Sun RNA methyltransferase 3)
- KCNJ2 (potassium inwardly rectifying channel subfamily J member 2)
- PLXDC2 (plexin domain containing 2)
- RGMB (repulsive guidance molecule BMP co-receptor b)
- IL1RAPL1 (interleukin 1 receptor accessory protein like 1)
- ZNF275 (zinc finger protein 275)
- PPWD1 (peptidylprolyl isomerase domain and WD repeat containing 1)
- SLC10A7 (solute carrier family 10 member 7)
- CCDC89 (coiled-coil domain containing 89)
- TCF7L2 (transcription factor 7 like 2)
- ETNK1 (ethanolamine kinase 1)
- GLUD2 (glutamate dehydrogenase 2)
- ELF2 (E74 like ETS transcription factor 2)
- KRCC1 (lysine rich coiled-coil 1)
- CALCR (calcitonin receptor)
- ZNFX1 (zinc finger NFX1-type containing 1)
- HACD2 (3-hydroxyacyl-CoA dehydratase 2)
- HSPA4L (heat shock protein family A (Hsp70) member 4 like)
- GDNF (glial cell derived neurotrophic factor)
- AL626787.1
- DUSP10 (dual specificity phosphatase 10)
- CSNK2A2 (casein kinase 2 alpha 2)
- C6orf89 (chromosome 6 open reading frame 89)
- POU4F2 (POU class 4 homeobox 2)
- IGF1R (insulin like growth factor 1 receptor)
- ATP6V1H (ATPase H+ transporting V1 subunit H)
- PGM3 (phosphoglucomutase 3)
- PLCXD3 (phosphatidylinositol specific phospholipase C X domain containing 3)
- CHIC1 (cysteine rich hydrophobic domain 1)
- TNRC6C (trinucleotide repeat containing adaptor 6C)
- ZBTB8A (zinc finger and BTB domain containing 8A)
- MIDEAS (mitotic deacetylase associated SANT domain protein)
- AP3D1 (adaptor related protein complex 3 subunit delta 1)
- TSHZ1 (teashirt zinc finger homeobox 1)
- SP3 (Sp3 transcription factor)
- DCK (deoxycytidine kinase)
- LANCL3 (LanC like family member 3)
- HHIP (hedgehog interacting protein)
- SMURF1 (SMAD specific E3 ubiquitin protein ligase 1)
- LHX6 (LIM homeobox 6)
- SLC35F3 (solute carrier family 35 member F3)
- SOST (sclerostin)
- PTPN9 (protein tyrosine phosphatase non-receptor type 9)
- MRPL48 (mitochondrial ribosomal protein L48)
- PTAR1 (protein prenyltransferase alpha subunit repeat containing 1)
- FAM217B (family with sequence similarity 217 member B)
- MATR3 (matrin 3)
- SPOCK3 (SPARC (osteonectin), cwcv and kazal like domains proteoglycan 3)
- HOOK3 (hook microtubule tethering protein 3)
- STK38L (serine/threonine kinase 38 like)
- C1orf21 (chromosome 1 open reading frame 21)
